Relations of Homo sapiens ABCB8 in MSigDB transcription factor motif sets, through Pathway Commons

ABCB8 has its expression controlled by PAX4.